Organism: Homo sapiens
Source: Harmonizome dataset HMDB Metabolites of Enzymes
Set type: metabolite
Association: protein-metabolite associations by manual literature curation
Measurement: association by literature curation

Genes (34):
APOA1, APOA4, APOA5, APOB, APOC3, APOE, CD36, CEL, CES1, CETP, CPT1A, CPT1B, CPT2, DGAT1, DGAT2, LIPA, LIPC, LIPE, LIPF, LIPG, LPL, MGLL, MOGAT1, MOGAT2, MOGAT3,
MTTP, P4HB, PLB1, PNLIP, PNLIPRP1, PNLIPRP2, PNPLA3, PNPLA4, SLC27A1

Set: TG(14:0/18:2(9Z,12Z)/18:3(9Z,12Z,15Z))
Link: http://www.hmdb.ca/metabolites/HMDB42534
